factor XI deficiency
Mus musculus, Alliance of Genome Resources disease annotations

A hemophilia that is characterized by deficiency of factor XI clotting factor and mild prolonged bleeding, especially of mucosal sites following trauma, and has material basis in homozygous, compound heterozygous, or heterozygous mutation of the coagulation factor XI gene of chromosome 4q35.2.

Identifier: DOID:2229
Synonyms: congenital factor XI deficiency; F11 deficiency; F11-RELATED CONDITION; factor XI deficiencies; hemophilia C; hereditary factor XI deficiency disease
Parent terms: is a autosomal genetic disease; is a hemophilia; is a hemorrhagic disease; is a Inherited Blood Coagulation Disease; is a Coagulation Protein Disorders
Evidence codes: IEA electronic annotation; TAS traceable author statement

Associated genes (1):
- F11 (coagulation factor XI): implicated, TAS (F11<tm1Gjb>) PMID:9518045 | implicated via orthology, IEA based on F11 (Hsa)
